tricarboxylic acid cycle
Aspergillus nidulans FGSC A4, Gene Ontology annotations

A nearly universal metabolic pathway in which the acetyl group of acetyl coenzyme A is effectively oxidized to two CO2 and four pairs of electrons are transferred to coenzymes. The acetyl group combines with oxaloacetate to form citrate, which undergoes successive transformations to isocitrate, 2-oxoglutarate, succinyl-CoA, succinate, fumarate, malate, and oxaloacetate again, thus completing the cycle. In eukaryotes the tricarboxylic acid is confined to the mitochondria. See also glyoxylate cycle.

Identifier: GO:0006099
Synonyms: citric acid cycle; Krebs cycle; oxidative TCA cycle; TCA cycle
Parent terms: is a primary metabolic process; part of aerobic respiration
Aspect: biological process
Evidence codes: IBA biological aspect of ancestor; IEA electronic annotation; IMP mutant phenotype; ISA sequence alignment

Genes annotated directly (3):
- aclA (protein aclA): acts upstream of or within, IMP PMID:20495057
- ANIA_02436 (ATP-citrate synthase subunit aclB): acts upstream of or within, IMP PMID:20495057
- citA: involved in, IBA; IEA | acts upstream of or within, ISA PMID:9163747

Genes annotated directly: involved in, IEA (6):
- acoB
- ANIA_02916 (succinate dehydrogenase)
- ANIA_05031 (malate dehydrogenase mdhB)
- ANIA_06499 (malate dehydrogenase mdhC)
- ANIA_08793 (protein carC)
- sdh2 (succinate dehydrogenase iron-sulfur protein subunit SDH2)

Genes annotated directly: involved in, IBA; IEA (10):
acoA ANIA_01003 ANIA_02295 ANIA_05300 ANIA_03466 ANIA_08707 ANIA_06717 ANIA_07000 ANIA_05790 mcsA

Genes annotated directly: involved in, IBA (7):
ANIA_10973 ANIA_00896 ANIA_04164 ANIA_07642 ANIA_02999 ANIA_01193 kgd1
